Relations of Homo sapiens CYB5R1 in curated interaction databases, through Pathway Commons

CYB5R1 interacts with ACOT9 (BioGRID) [PMID 31536960]; ACTB (BioGRID) [PMID 31536960]; AGPS (BioGRID) [PMID 31536960]; AKAP1 (BioGRID) [PMID 34079125]; ANLN (BioGRID) [PMID 31586073]; APOE (BioGRID) [PMID 31536960]; AQP3 (BioGRID) [PMID 33961781]; ATP2A1 (BioGRID) [PMID 33961781, 34079125]; ATP2A3 (BioGRID) [PMID 33961781]; ATP5F1A (BioGRID) [PMID 31536960]; ATP5F1B (BioGRID) [PMID 31536960]; ATP5MG (BioGRID) [PMID 31536960]; ATP5MK (BioGRID) [PMID 31536960]; ATP6V1B2 (BioGRID) [PMID 31536960]; BTNL3 (BioGRID) [PMID 33961781]; C1orf54 (BioGRID) [PMID 33961781]; C3orf52 (BioGRID) [PMID 33961781]; CACNG1 (BioGRID) [PMID 33961781]; CCR1 (BioGRID) [PMID 33961781]; CCT8L2 (BioGRID) [PMID 33961781]; CFTR (IntAct) [PMID 36012204]; CHRNA4 (BioGRID) [PMID 33961781]; CHRNB2 (BioGRID) [PMID 33961781]; CHRNB4 (BioGRID) [PMID 33961781]; CHRNE (BioGRID) [PMID 33961781].
CYB5R1 interacts with COQ9 (BioGRID) [PMID 27499296]; CYB5B (BioGRID) [PMID 26344197]; CYB5R3 (BioGRID) [PMID 31536960]; CYCS (HPRD) [PMID 9760250]; DERL1 (BioGRID) [PMID 34079125]; EMC1 (BioGRID) [PMID 27342126]; EMC4 (BioGRID) [PMID 27342126]; ESR2 (BioGRID) [PMID 29509190]; GATA3 (IntAct/BioGRID) [PMID 34591612]; GNG5 (BioGRID) [PMID 31536960]; HADHA (BioGRID) [PMID 31536960]; HADHB (BioGRID) [PMID 31536960]; HEPACAM2 (IntAct/BioGRID) [PMID 26186194, 28514442, 33961781]; HIGD1C (IntAct/BioGRID) [PMID 32296183]; HRAS (IntAct) [PMID 30194290]; HSCB (IntAct/BioGRID) [PMID 28380382]; HSD17B4 (BioGRID) [PMID 31536960]; HTR3B (BioGRID) [PMID 33961781]; IL20RA (IntAct/BioGRID) [PMID 28514442, 33961781]; IL22RA1 (BioGRID) [PMID 33961781]; KCNA2 (BioGRID) [PMID 33961781]; KCNA5 (IntAct/BioGRID) [PMID 28514442, 33961781]; KRAS (IntAct/BioGRID) [PMID 30194290]; LETM1 (BioGRID) [PMID 31536960]; LRRC55 (BioGRID) [PMID 33961781].
CYB5R1 interacts with LRRC59 (BioGRID) [PMID 31536960]; LY6G6F (BioGRID) [PMID 33961781]; MAGEA8 (BioGRID) [PMID 33961781]; MARCHF4 (BioGRID) [PMID 33961781]; MARCHF5 (BioGRID) [PMID 34747980]; MCOLN3 (IntAct/BioGRID) [PMID 26186194, 28514442, 33961781]; MFSD8 (IntAct/BioGRID) [PMID 28514442, 33961781]; MGST1 (BioGRID) [PMID 31536960]; MPV17 (BioGRID) [PMID 22939629]; MRPS23 (BioGRID) [PMID 31536960]; MTCH2 (BioGRID) [PMID 32877691]; NAAA (IntAct/BioGRID) [PMID 26186194, 28514442, 33961781]; NCAPD3 (IntAct) [PMID 29028794]; NDUFA3 (BioGRID) [PMID 31536960]; NDUFA8 (BioGRID) [PMID 31536960]; NKAIN1 (BioGRID) [PMID 33961781]; NRAS (IntAct/BioGRID) [PMID 30194290]; OCIAD1 (BioGRID) [PMID 32877691]; OCIAD2 (BioGRID) [PMID 31536960]; OGDH (BioGRID) [PMID 31536960]; PANX1 (BioGRID) [PMID 34079125]; PCDHA11 (BioGRID) [PMID 33961781]; PCDHGA5 (IntAct/BioGRID) [PMID 28514442, 33961781]; PCDHGB2 (BioGRID) [PMID 33961781]; PCDHGC4 (BioGRID) [PMID 33961781].
CYB5R1 interacts with PDGFRA (BioGRID) [PMID 33961781]; PDHA1 (BioGRID) [PMID 31536960]; PHB1 (BioGRID) [PMID 31536960]; PHB2 (BioGRID) [PMID 31536960]; PINK1 (BioGRID) [PMID 33961781]; PPP2R2B (BioGRID) [PMID 33961781]; PRDX3 (BioGRID) [PMID 31536960]; PREB (BioGRID) [PMID 31536960]; PRKN (BioGRID) [PMID 23503661, 35256949]; QKI (BioGRID) [PMID 33961781]; RAB1A (BioGRID) [PMID 31536960]; RAB7A (BioGRID) [PMID 31536960]; RPN2 (BioGRID) [PMID 36168628]; RXFP1 (BioGRID) [PMID 33961781]; SCCPDH (BioGRID) [PMID 31536960]; SCGB2A2 (BioGRID) [PMID 33961781]; SCN4A (BioGRID) [PMID 33961781]; SFXN1 (BioGRID) [PMID 31536960]; SGTA (IntAct/BioGRID) [PMID 32296183]; SGTB (IntAct/BioGRID) [PMID 32296183]; SH2D3C (IntAct/BioGRID) [PMID 31980649]; SIRT4 (IntAct) [PMID 25525879]; SLC22A4 (BioGRID) [PMID 33961781]; SLC25A20 (BioGRID) [PMID 31536960]; SLC25A3 (BioGRID) [PMID 31536960].
CYB5R1 interacts with SLC31A1 (BioGRID) [PMID 33961781]; SLC51B (IntAct/BioGRID) [PMID 32296183]; SLC7A1 (IntAct/BioGRID) [PMID 28514442, 33961781]; SLC7A14 (BioGRID) [PMID 33961781]; SPATA7 (BioGRID) [PMID 31536960]; SSUH2 (BioGRID) [PMID 33961781]; TEX101 (IntAct/BioGRID) [PMID 30097533]; TMEM106A (BioGRID) [PMID 33961781]; TMEM30A (IntAct/BioGRID) [PMID 28514442, 33961781]; TOMM6 (BioGRID) [PMID 31536960]; TRIM67 (BioGRID) [PMID 36215168]; TSPAN15 (BioGRID) [PMID 33961781]; TTC1 (IntAct/BioGRID) [PMID 32296183]; TTYH1 (BioGRID) [PMID 33961781]; UBC (BioGRID) [PMID 16196087]; UBQLN1 (IntAct/BioGRID) [PMID 25416956]; UBQLN4 (IntAct/BioGRID/HPRD) [PMID 16713569]; UQCRC1 (BioGRID) [PMID 31536960]; UQCRC2 (BioGRID) [PMID 31536960]; VDAC2 (BioGRID) [PMID 31536960]; VDAC3 (BioGRID) [PMID 31536960]; ZACN (BioGRID) [PMID 26186194]; ZNRF4 (IntAct/BioGRID) [PMID 28514442, 33961781].